Gene list: PMC7892974-Table 9.XLSX-up F-AF Vs L-AF-Unnamed 19
Species: Homo sapiens
Database: Enrichr library Rummagene signatures
Study: PMC7892974
Set type: gene sets mined from supplementary tables of open-access papers
Resource: https://rummagene.com/

Labelled up (47):
- PPP1R9B (protein phosphatase 1 regulatory subunit 9B)
- BMPER (BMP binding endothelial regulator)
- PTGR1 (prostaglandin reductase 1)
- CAV2 (caveolin 2)
- CERS4 (ceramide synthase 4)
- DIPK2B (divergent protein kinase domain 2B)
- CSRNP1 (cysteine and serine rich nuclear protein 1)
- UBXN6 (UBX domain protein 6)
- LIN7B (lin-7 cell polarity scaffold B)
- SRPRA (SRP receptor subunit alpha)
- CDH13 (cadherin 13)
- SNTB1 (syntrophin beta 1)
- ALDH1A2 (aldehyde dehydrogenase 1 family member A2)
- ALYREF (Aly/REF export factor)
- CARF (calcium responsive transcription factor)
- PEF1 (penta-EF-hand domain containing 1)
- SLC23A2 (solute carrier family 23 member 2)
- PREX2 (phosphatidylinositol-3,4,5-trisphosphate dependent Rac exchange factor 2)
- ASB9 (ankyrin repeat and SOCS box containing 9)
- HDAC7 (histone deacetylase 7)
- MCUR1 (mitochondrial calcium uniporter regulator 1)
- FGF14 (fibroblast growth factor 14)
- CTTNBP2 (cortactin binding protein 2)
- PRDX6 (peroxiredoxin 6)
- EPHA5 (EPH receptor A5)
- TRAPPC9 (trafficking protein particle complex subunit 9)
- NSRP1 (nuclear speckle splicing regulatory protein 1)
- SDC3 (syndecan 3)
- STK26 (serine/threonine kinase 26)
- ATP2A2 (ATPase sarcoplasmic/endoplasmic reticulum Ca2+ transporting 2)
- MSMO1 (methylsterol monooxygenase 1)
- HACD1 (3-hydroxyacyl-CoA dehydratase 1)
- ADGRB1 (adhesion G protein-coupled receptor B1)
- MMP11 (matrix metallopeptidase 11)
- KAZN (kazrin, periplakin interacting protein)
- ORC4 (origin recognition complex subunit 4)
- TNS1 (tensin 1)
- MAP4K4 (mitogen-activated protein kinase kinase kinase kinase 4)
- ADGRL3 (adhesion G protein-coupled receptor L3)
- PXYLP1 (2-phosphoxylose phosphatase 1)
- MRS2 (magnesium transporter MRS2)
- EXOC5 (exocyst complex component 5)
- ARHGAP8 (Rho GTPase activating protein 8)
- ERO1A (endoplasmic reticulum oxidoreductase 1 alpha)
- MTG2 (mitochondrial ribosome associated GTPase 2)
- RNF144A (ring finger protein 144A)
- LRRC8A (leucine rich repeat containing 8 VRAC subunit A)
